# XYLOMETAZOLINE

Organism: Homo sapiens
Source: DGIdb

Targets (7):
- ADRA1A (adrenoceptor alpha 1A): agonist; ChEMBL
- ADRA1B (adrenoceptor alpha 1B): agonist; ChEMBL
- ADRA1D (adrenoceptor alpha 1D): agonist; ChEMBL
- ADRA2A (adrenoceptor alpha 2A): agonist; ChEMBL, GuideToPharmacology
- ADRA2B (adrenoceptor alpha 2B): agonist; ChEMBL, GuideToPharmacology
- ADRA2C (adrenoceptor alpha 2C): agonist; ChEMBL, GuideToPharmacology, TTD
- CYP2D6 (cytochrome P450 family 2 subfamily D member 6 (gene/pseudogene)): DTC
